# ARID3B (AT-rich interaction domain 3B)

Organism: Homo sapiens
Source: ChEA3 tissue library, lymphatic
Content: genes co-expressed with the factor in samples of this tissue

Co-expressed genes (300):
MRPS6, CCND2, SASH3, SUSD6, CYTIP, CRISPLD1, ERI1, SLAMF1, GYG1, IL33R, GDE1, CSF2RB, TNF, FASLG, APOBEC3G, FCER1G, IL2RA, HAVCR2, ALOX5AP, LTA, TAP1, BHLHE40, IVNS1ABP, CEP152, C21orf91,
POC1B, DPP4, CISH, CENPCP1, RNF4, IL2RB, TTF2, RGS6, VCF1, RHEBL1, ADGRG3, MYO1G, ACAA2, IRF5, NRM, GBP5, RNF157, ACTBP14, NINJ2, OSM, OXNAD1, AC254944.1, ID2, ENPP6, UCP2,
RP11-298A10.2, FBXO6, GZMA, ISOC1, NOD2, CCL3, RP11-170L3.4, SH3BGRL3, SLC35D1, RAC2, SMCO4, SLAMF7, PGD, TANK, SPTY2D1, NCAM1, LINGO4, SIGLEC17P, MR1, ITGAM, STAMBPL1, MED6, STAM, ATP8B4, PSME2P2,
RP11-615J4.4, ACTG1P11, ACTG1P2, ASNSP1, CCR1, IL32, GZMB, RGS9, SERPINB8, HMSD, TGM5, EDC3, WDR54, SLFN13, IL26, LHX1, CLDND1, CD58, RP11-154D3.1, HASPIN, KLRC1, STAT4, RP11-64K7.1, GOLGA8IP, B4GALNT1,
MOB3A, YARS1, KCNAB2, PLIN2, IRAK2, GPR84, IFNG, NCR3, AC013264.1, GOLGA8R, RP4-742C19.12, PRMT2IP, RAB33A, RP11-43D4.2, TOMM20P2, HCFC1, RP11-307P22.1, GNG2, UBOX5, RAB8A, MB21D2, ACTG1P20, MAD2L2, LPXN, RRM2,
LINC02694, TPI1, PGK1, LCP1, APOL4, BAK1, FAS, WRAP53, POLR2A, CXCR6, CASP3, ELOVL6, TOR1A, CD53, AK4P1, GLRXP3, CD82, STK17B, TNFRSF18, SELPLG, SMPD4, PTGER3, RPS6KA5, TRGV7, GU182353.1,
CKLF, FTH1P24, NCR1, ACTBP1, ADAM19, PIK3R5, GOLGA8O, SLC35F6, DPF2, CA13, ENO1, TIFA, HPS3, SPDYE5, GOT2P2, ARHGEF3, CASP9, PCIF1, RP1-145M24.1, IL18R1, AC243687.1, IL12RB1, MTM1, RP11-12M9.4, PIK3CD,
ALDOC, GAB3, CCDC74B, BCOR, CD300C, LIMK2, TTC31, CD40LG, NKG7, CYP26A1, KRT18P7, AC010970.2, PIGS, KRT18P31, RP11-90O23.1, PSAT1P1, MTHFD2, IGHEP2, NCF4, KIFAP3, KIR2DL4, MAP1LC3B2, PRF1, CD38, FYCO1,
CNN2P4, FES, PIK3R6, USB1, RP11-815N9.2, TRGV8, MAP3K8, IDI1, DCAF11, CENPL, GBP2, GPAT3, MICB, SIGLEC7, MIEF1, HSH2D, CDC123, LACC1, GNLY, CKLF-CMTM1, FTH1P4, CCL1, MKNK1, CALM1, LL22NC03-80A10.6,
PSTPIP2, NUDT5, STIM1, EYA3, CD96, ARPC2, NCR2, PIM2, DRAXIN, GPR174, SRCAP, KIF4CP, CREM, CCL22, SPCS2P4, SQOR, PAK1, FUT8, SRGN, SLC25A44, EIF2B4, GOLGA8Q, ELMO2, ACTBP7, GAPDHP64,
CDCP1, COXFA4L3, ACTBP9, OIP5, OSTF1P1, PSMD11, XYLT1, MYCBP, IL2RG, RPS2P44, CIMIP2B, GHSR, ZNF574, RBBP4P1, PIK3CG, RP11-109L13.1, RP11-599B13.6, OSTF1, RP11-196I18.3, KIR3DL3, KCNE1, CD48, CTC-554D6.1, BBS12, MAD2L1,
RP11-1094M14.7, PSME2, GALNT4, ACP6, TUBA4A, CD274, LDHA, CTC-571O20.1, RORC, EXOSC3P1, RBM48, DIS3L2, PSMA1, EFL1, ACTBP8, NOTCH2, ARK2N, SUV39H1, KRT18P34, SAMSN1, HYCC1, MAPKAPK3, PGDP1, APOBEC3B, MAP2K4P1
